Organism: Caenorhabditis elegans
Source: WormEnrichr library GO Cellular Component GeneRIF Predicted zscore
Set type: genes predicted for the term from their co-expression with genes already linked to it

Genes (200):
citk-1, npp-15, trul-1, sas-6, pola-1, rfc-1, C50F2.2, act-2, orc-1, prp-19, wapl-1, ekl-6, let-504, mcm-4, gei-6, T18D3.1, rad-54.L2, prcc-1, tipn-1, F44E2.7, dnj-11, lem-4, athp-2, phf-10, lin-15B,
attf-2, ccar-1, bub-3, klp-19, sas-5, cdt-1, prp-8, mog-1, clsp-1, cacn-1, bmk-1, zen-4, lin-65, pbrm-1, T04H1.5, sin-3, emb-5, snu-66, npp-10, lex-1, T24H7.2, npp-8, smrd-1, rad-50, rnr-1,
gon-4, Y34D9A.3, ergo-1, mcd-1, evl-14, srrt-1, smc-4, ZK632.2, gcna-1, stip-1, cyn-4, cyk-4, npp-5, Y59E9AL.36, citk-2, mtr-4, hrpf-2, plk-1, capg-1, nucl-1, T19H12.2, mcm-2, smc-3, orc-3, ctf-4,
smgl-2, top-2, icp-1, hmg-4, cyb-1, nop-1, mix-1, let-418, npp-21, dnsn-1, taf-1, pir-2, ccep-97, efl-1, cdc-5L, rif-1.1, F53H1.4, tads-1, spt-16, hcp-6, madf-6, pcaf-1, swsn-7, cec-3, rnp-6,
fbxl-2, hsr-9, lep-2, lin-5, knl-2, hel-1, ppm-1.G, C01G6.3, pold-2, ndc-80, scc-1, npp-16, isw-1, gid-1, hasp-1, K08F9.4, thoc-2, lin-38, ulp-2, C34C12.2, set-21, ztf-18, swsn-4, hcf-1, cdk-11.1,
jhdm-1, ceh-100, cdl-1, pcmd-1, Y105E8A.21, syf-3, him-1, nasp-2, lin-53, tim-1, rtfo-1, rbm-39, rha-1, div-1, snpc-1.1, acin-1, crn-1, hda-6, skp-1, F59E12.9, nrd-1, tag-65, Y45G5AM.7, ints-4, Y39B6A.43,
sftb-1, T24G10.2, mbtr-1, mig-14, ctr-9, pole-1, ubr-5, phf-15, swsn-2.2, sap-140, cel-1, spr-3, kle-2, top-1, mes-4, sup-35, mcm-3, ada-2, pig-1, chd-1, lsd-1, mcm-10, ruvb-1, capg-2, tba-1,
T22C1.1, ints-9, apc-1, sdc-1, fcd-2, swsn-9, sas-7, cogc-8, F59E12.1, apc-2, H35B03.2, dsh-2, cids-2, rfc-3, ttc-5, ani-1, rsa-2, mcm-7, prp-40, D2005.4, spr-5, ceh-83, sna-2, aspm-1, epg-6

Gene set: spliceosomal complex (GO:0005681)
